# SLC28A1

Organism: Homo sapiens
Source: miEAA, miRTarBase mature

microRNAs (86):
- hsa-miR-4709-5p
- hsa-miR-4703-3p
- hsa-miR-4801
- hsa-miR-373-5p
- hsa-miR-4506
- hsa-miR-371a-5p
- hsa-miR-6807-5p
- hsa-miR-3133
- hsa-miR-371b-5p
- hsa-miR-512-3p
- hsa-miR-186-5p
- hsa-miR-520d-3p
- hsa-miR-6843-3p
- hsa-miR-520h
- hsa-miR-1225-5p
- hsa-miR-520c-3p
- hsa-miR-1244
- hsa-miR-3130-3p
- hsa-miR-433-3p
- hsa-miR-20a-5p
- hsa-miR-421
- hsa-miR-520b-3p
- hsa-miR-767-5p
- hsa-miR-5047
- hsa-miR-1193
- hsa-miR-4793-3p
- hsa-miR-103a-3p
- hsa-miR-497-3p
- hsa-miR-4470
- hsa-miR-372-3p
- hsa-miR-619-5p
- hsa-miR-526b-3p
- hsa-miR-4789-5p
- hsa-miR-302e
- hsa-miR-4253
- hsa-miR-616-5p
- hsa-miR-106a-5p
- hsa-miR-107
- hsa-miR-1245b-3p
- hsa-miR-302b-3p
- hsa-miR-3194-5p
- hsa-miR-520e-3p
- hsa-miR-4731-5p
- hsa-miR-6849-3p
- hsa-miR-490-5p
- hsa-miR-4802-3p
- hsa-miR-1224-3p
- hsa-miR-4790-3p
- hsa-miR-640
- hsa-miR-520a-3p
- hsa-miR-544a
- hsa-miR-5683
- hsa-miR-432-3p
- hsa-miR-93-5p
- hsa-miR-378a-5p
- hsa-miR-548t-3p
- hsa-miR-26b-5p
- hsa-miR-6848-3p
- hsa-miR-520g-3p
- hsa-miR-302c-3p
- hsa-miR-548aa
- hsa-miR-17-5p
- hsa-miR-6790-3p
- hsa-miR-302d-3p
- hsa-miR-373-3p
- hsa-miR-372-5p
- hsa-miR-6516-5p
- hsa-miR-5589-5p
- hsa-miR-4275
- hsa-miR-548ap-3p
- hsa-miR-106b-5p
- hsa-miR-7156-3p
- hsa-miR-1261
- hsa-miR-6821-3p
- hsa-miR-6506-5p
- hsa-miR-20b-5p
- hsa-miR-3663-5p
- hsa-miR-302a-3p
- hsa-miR-1301-3p
- hsa-miR-6862-5p
- hsa-miR-5089-5p
- hsa-miR-519d-3p
- hsa-miR-4731-3p
- hsa-miR-5197-5p
- hsa-miR-6131
- hsa-miR-3682-5p
